Curated Gene Ontology annotations of one organism
Evidence codes: EXP inferred from experiment; IDA direct assay; ISS sequence or structural similarity

4 iron, 4 sulfur cluster binding (molecular function, GO:0051539)
- cutD (Choline trimethylamine-lyase activating enzyme): enables, IDA PMID:24854437

S-adenosyl-L-methionine binding (molecular function, GO:1904047)
- cutD: enables, IDA PMID:24854437

carbon-nitrogen lyase activity (molecular function, GO:0016840)
- cutC (Choline trimethylamine-lyase): enables, IDA PMID:23151509; enables, IDA PMID:24854437

choline binding (molecular function, GO:0033265)
- cutC: enables, IDA PMID:24854437

choline trimethylamine lyase activity (molecular function, GO:0120525)
- cutC: enables, EXP PMID:23151509

glycerol kinase activity (molecular function, GO:0004370)
- glpK (Glycerol kinase): enables, ISS

glycyl-radical enzyme activating activity (molecular function, GO:0043364)
- islB (Isethionate sulfite-lyase activating enzyme): enables, ISS
- cutD: enables, IDA PMID:24854437

protein homodimerization activity (molecular function, GO:0042803)
- cutC: enables, IDA PMID:24854437

periplasmic space (cellular component, GO:0042597)
- Dde_0634 (Solute-binding protein Dde_0634): located in, ISS

choline catabolic process (biological process, GO:0042426)
- cutC: involved in, IDA PMID:23151509
- cutD: involved in, IDA PMID:23151509

glycerol metabolic process (biological process, GO:0006071)
- glpK: involved in, ISS

Organism: Oleidesulfovibrio alaskensis G20
